microRNA set: cellular response to parathyroid hormone stimulus (GO:0071374)
Species: Rattus norvegicus
Database: miEAA, GO Annotations indirect mature

microRNAs (2):
rno-miR-25-3p, rno-miR-1-3p
